Organism: Rattus norvegicus
Source: miEAA, GO Annotations indirect mature

microRNAs (6):
- rno-let-7d-5p
- rno-miR-10b-5p
- rno-miR-124-3p
- rno-miR-134-5p
- rno-miR-206-3p
- rno-miR-376b-5p

microRNA set: retrograde trans-synaptic signaling by neuropeptide, modulating synaptic transmission (GO:0099083)
